Gene set: GOBP_CATECHOLAMINE_UPTAKE
Species: Homo sapiens
Database: MSigDB 2026.2.Hs, GO biological process
Description: catecholamine uptake
Exact source: GO:0090493

Members (17):
ACTB, DRD1, DRD2, DRD3, DRD4, GDNF, MAPK15, RAB3B, SLC18A1, SLC22A1, SLC22A2, SLC22A3, SLC29A4, SLC6A2, SLC6A3, SNCA, TOR1A
